Organism: Homo sapiens
Source: Enrichr library BioPlex 2017
Set type: proteins that physically interact with the named protein or belong to its complex
Resource: http://bioplex.hms.harvard.edu/

Genes (10):
BSG, CA10, CHST10, EEF2KMT, ENAH, ERGIC3, GLMP, H2AC21, RBFOX2, SLC7A1

Gene set: PARL
